Kinase: CAMK2B (calcium/calmodulin dependent protein kinase II beta)
Organism: Homo sapiens
Source: KEA3, prePPI library
Content: binding partners predicted by PrePPI

Interacting proteins (494):
AKT3 LCK MYC FAM171A2 NBN ROR1 ENG RPS6KA6 NYAP1 CAMK2B FGFR4 KSR2 DDR1 CDK12 ERN1 CCNA2 ULK1 MAPK11 JUN AKT2 STKLD1 CLK3 MYLK4 HIPK4 MYLK2
TSSK2 PRKCQ ERBB4 PLCG1 PDGFRA EIF2AK1 STK32A CDC42BPG SIN3A ULK3 MAST3 LMTK2 MAPK8 CACNA1A E2F4 LATS1 MYLK CDK6 ACTN4 STK3 PAK3 TNK1 FSD2 PRKCE PRKN
NTRK3 DCLK1 ITK MAP3K13 TRIB3 MARK2 CDK2 SBK2 SGK2 MAP3K8 ANKK1 YES1 PHKG1 TCF3 TGFBR1 RPS6KL1 SLK TRPV3 MAP3K12 KSR1 MAP3K7 ERN2 AMHR2 CAMKV CDKN1A
TERF1 MAP3K4 MTOR UHMK1 PRKACA STK39 ITPKA GAPDH STK25 CAMK4 HDAC1 CDK1 DAPK2 MAPK4 TLK1 ATP2B2 MAP3K11 FGF10 LSM11 PKIA EPHA4 TTBK1 CACNA1I TEX14 DLG4
CAMK1D MAPRE3 CCNB1 IL1RAPL1 MAP3K3 CUL5 HSP90AA1 EGFR NUAK1 G3BP1 PKD1 NEK3 CACNG2 KIT FFAR1 RHOU AURKA NINL YWHAB EPHA10 MAP4K1 PAK1 APP GRK2 MRE11
PRKCD MDM2 CDK18 OBSCN CUL3 TRPA1 FGFR2 MAP2K7 CLK1 FXYD1 INSR BRSK2 STK4 CDK14 GLRA1 SRPK2 MAST1 GPR132 ACOT7 TAF1 TSSK6 APBB1 GRIA1 HCRT KRTAP19-7
CAMKK2 PAK5 MARK1 DYRK1B MORF4L1 PLCG2 BMX BCL2 SLC8A2 CCNE1 PRKAR2A CHUK CCND1 ATXN1 ARMC1 PIM1 LIMK1 SMYD3 RBFOX2 CATSPER4 CAMK2A WNK3 P2RX2 DAPK3 SPEG
CDK15 TRPM6 GRIA4 AKT1 CDC25A ZAP70 ADRB2 DSTYK PNCK MYLK3 CDK20 PRKCG RPS6KA4 STMN4 SRPK1 YWHAZ NPAT SMAD3 PPP1R27 GRK1 KRTAP19-5 INHBA HIPK2 MAPKAPK5 ATM
RPS6KB1 MAP2K5 CACNA2D3 PDGFRB MATK ERBB3 BUB1 CAMK2D PSKH2 PRKCA ESPNL RPS6KA1 CACNA1G GRK6 OPRD1 MAP3K10 PAK2 MAPK1 PSKH1 PIM3 SIK1 MYO3A BRSK1 NEK2 RPS6
LMTK1 TNIK MAPK8IP3 NUFIP1 CAMK2G CUL1 NTRK2 ABL1 ARRB2 E2F1 MAP2K3 SPRYD7 MAPK8IP1 PRKD1 PRKCB CTNNB1 PTK6 MAPK7 CSNK2A1 TFAP4 EIF4E NKX2-5 BCR DAPK1 CHRNB2
GRIN2B BRCA1 TRPC4 RIPK2 BMPR2 CACNA2D4 MYO16 LRRK2 TTC5 SRC MARK3 TRIO CDK4 PSMD4 DRD4 CHRNA10 PKM BSN RET PPARGC1A RYR1 MAST2 LIPH DNAAF2 MAPK3
TESK2 PDPK1 MAPK12 STK35 MED18 CHRNA4 EIF2AK2 MAP3K9 DGUOK TSSK4 ACVR1B VRK2 PRKACB GRIN3B PRKAR1B RXRG ERBB2 CSNK1A1 INSRR GFI1B ID4 THRB JAK1 IRAK1 MAP4K3
CDKN2A EGF CDKN1B RIPK3 CACNG8 CSNK1E CAMK1 MVP CDC7 SBK1 SFN CACNA1H RIPK1 PHKG2 NEK11 CAMKK1 HINFP VRK3 PLK5 ALK GUCY2D KRTAP10-11 RPS6KA2 SIK2 GNAO1
SIK3 ATP2B3 BLK AAK1 ATP2A3 PPP3CA CUL4A NOS3 CIT CDK10 AP5B1 PKN1 ASAH1 CREBBP TTBK2 EIF2AK3 CACNA2D1 SYK COL4A3 PRKCZ SMAD6 SEMA4G CACNG5 DMPK RB1
CAMK1G HOMER1 NRBP1 TRIB1 DRD2 GRIN1 DDR2 PHKB NOS1 RBPMS JPH3 CACNG1 FER EPHA6 CDC34 AURKC SRMS PKMYT1 IBTK ATP2A1 CDK5R1 NCS1 MAP3K21 CACNA2D2 DCLK2
CACNA1B HUNK HSP90AB1 CDK13 SLC8A3 RCC1 GSK3A YWHAE ESR1 TNK2 FYN NLK PAK4 CLK4 CACNG7 VRK1 CDKN2C NIPAL4 TAOK2 STK40 SGK3 VDR YWHAQ CDKL5 FLNA
KRTAP10-9 BTK SKP2 MAD2L2 CAD LTK DNM2 PLCB3 RPL11 TAOK3 NEK5 CDC25C NEK10 IGF1R STAT1 CCM2L ACTN1 RAP2B PLEKHN1 CSNK1G2 PTK2B CACNA1E JAK2 GFI1 MAP2K1
ASB10 ATP1B1 PLK1 CAMK2N2 MEX3B LATS2 ACVR1 JAK3 DLG1 MRPL11 BOD1L2 LMTK3 L3MBTL1 MOS ITPR3 TRIM28 PTK2 POP5 TRPC5 CACNB3 ABL2 CUL2 TRPM3 GRIN2A ETS1
CACNB1 CDKN2D MAP2K2 GSK3B MGAT5B ARAF GUCY2C NDUFA8 PRKD2 IRAK3 CACNG3 SMARCA4 TRPM7 MNAT1 CACHD1 PRKACG MACF1 RAD23B CACNG4 EIF4EBP1 MOK GRK5 ROR2 GSPT1 DYRK1A
RAD50 STK11 MAPKAPK2 SNCA MAP3K1 NEK9 NLRP12 KALRN MCHR1 HAX1 CASK MAPK15 NEK4 AJAP1 EPHA8 CDK5 WNK2 PLK3 YWHAG
